# PMC2862880 F3

Organism: Homo sapiens
Source: Enrichr library PFOCR Pathways 2023
Set type: genes read from a pathway figure of a published paper
Resource: https://pfocr.wikipathways.org/

Genes (14):
AKR1C1, AKR1C18, AKR1C2, AKR1C21, AKR1C3, CYP11A1, CYP17A1, HSD17B6, HSD3B1, HSD3B2, HSD3B3, HSD3B6, SRD5A1, SRD5A2

Study: PMC2862880
